Compound: guaiazulene
Species: Homo sapiens
Database: DSigDB
Evidence: PubChem bioassay activity

Targets (2):
- EHMT2 (euchromatic histone lysine methyltransferase 2): Potency 12.5893 uM
- CBX1 (chromobox 1): Potency 22.3872 uM
